Structure: hindbrain (part 1 of 6)
Species: Danio rerio
Database: Alliance of Genome Resources curated wild-type expression
Description: The most posterior of the three principal regions of the brain. In mammals and birds the hindbrain is divided into a rostral metencephalon and a caudal myelencephalon. In zebrafish, with the exception of the cerebellum, the ventral remainder of the metencephalon can be separated only arbitrarily from the more caudal myelencephalic portion of the medulla oblongata and thus these are not distinguished here. From Neuroanatomy of the Zebrafish Brain.
Identifier: ZFA:0000029
Synonyms: rhombencephalon
Parent terms: is a anatomical entity; is a multi-tissue structure; part of brain
Child terms with annotated genes: cerebellum (726); fourth ventricle (44); medulla oblongata (344); rhombomere (526); floor plate rhombomere region (15); rhombic lip (20); hindbrain nucleus (203); hindbrain commissure (1); hindbrain interneuron (12); cerebellar plate (16)
Aspect: zebrafish anatomy
Further genes annotated only to more specific terms: 453

Genes expressed here (1972):
- aacs (acetoacetyl-CoA synthetase): (Pharyngula:Prim-15, RNA in situ); (Pharyngula:Prim-25, RNA in situ); 3 more
- aars1: (Larval:Protruding-mouth, RNA in situ) PMID:34872004; (Pharyngula:Prim-5, RNA in situ) PMID:34872004; 2 more
- abat: (Pharyngula:High-pec, RNA in situ); (Hatching:Long-pec, RNA in situ); 2 more
- abca1a: (Pharyngula:Prim-5, RNA in situ); (Segmentation:26+ somites, RNA in situ); 4 more
- abca5: (Pharyngula:Prim-5, RNA in situ); (Pharyngula:Prim-25, RNA in situ); 3 more
- abcc4: (Pharyngula:Prim-25, RNA in situ) PMID:25173977; (Hatching:Long-pec, RNA in situ) PMID:25173977
- abcc5: (Pharyngula:Prim-5, RNA in situ) PMID:20869459
- abcc6a: (Pharyngula:Prim-5, RNA in situ) PMID:33383974
- abcc8: (Pharyngula:High-pec, RNA in situ) PMID:16317080
- acat2: (Pharyngula:Prim-15, RNA in situ); (Pharyngula:Prim-25, RNA in situ)
- ache (acetylcholinesterase (Yt blood group)): (Hatching:Long-pec, RNA in situ); (Pharyngula:High-pec, RNA in situ)
- ackr3b (atypical chemokine receptor 3b): (Pharyngula:Prim-15, RNA in situ); (Segmentation:20-25 somites, RNA in situ); 5 more
- aclya: (Pharyngula:Prim-25, RNA in situ); (Segmentation:26+ somites, RNA in situ); 5 more
- acsbg2: (Hatching:Long-pec, RNA in situ); (Pharyngula:Prim-5, RNA in situ); 5 more
- actn1: (Hatching:Long-pec, RNA in situ) PMID:22253474; (Pharyngula:Prim-5, RNA in situ) PMID:22253474
- acvr2ba (activin A receptor type 2Ba): (Pharyngula:Prim-5, RNA in situ) PMID:15977175; (Hatching:Long-pec, RNA in situ) PMID:15977175
- adam19b: (Larval:Day 4, RNA in situ) PMID:30894803; (Larval:Protruding-mouth, RNA in situ) PMID:30894803; 1 more
- adarb1a: (Pharyngula:Prim-5, RNA in situ) PMID:24818983; (Pharyngula:Prim-25, RNA in situ) PMID:24818983; 2 more
- adcyap1a (adenylate cyclase activating polypeptide 1a): (Pharyngula:High-pec, RNA in situ); (Hatching:Long-pec, RNA in situ); 1 more
- adcyap1b: (Pharyngula:Prim-5, RNA in situ); (Pharyngula:Prim-5, RNA in situ) PMID:16888233; 10 more
- adcyap1r1a: (Hatching:Long-pec, RNA in situ) PMID:20526695
- adcyap1r1b: (Hatching:Long-pec, RNA in situ) PMID:18003738; (Hatching:Long-pec, RNA in situ) PMID:20526695; 2 more
- adgra3: (Pharyngula:Prim-5, RNA in situ) PMID:23821037
- adgrl3.1: (Hatching:Long-pec, RNA in situ) PMID:27692237; (Larval:Day 6, RNA in situ) PMID:22508465; 1 more
- adgrl3.2: (Larval:Day 6, RNA in situ) PMID:22508465; (Hatching:Long-pec, RNA in situ) PMID:22508465
- adgrv1: (Segmentation:14-19 somites, RNA in situ); (Pharyngula:Prim-5, RNA in situ); 4 more
- adka (adenosine kinase a): (Pharyngula:Prim-25, RNA in situ); (Pharyngula:Prim-15, RNA in situ)
- adkb: (Pharyngula:Prim-5, RNA in situ); (Segmentation:20-25 somites, RNA in situ); 1 more
- adora2aa: (Hatching:Long-pec, RNA in situ) PMID:19070682; (Pharyngula:Prim-25, RNA in situ) PMID:19070682
- adora2b: (Hatching:Long-pec, RNA in situ) PMID:19070682; (Pharyngula:Prim-25, RNA in situ) PMID:19070682
- adra2a (adrenoceptor alpha 2A): (Adult, immunohistochemistry) PMID:18300261
- afap1l1a: (Segmentation:10-13 somites, RNA in situ) PMID:21787765
- aggf1: (Pharyngula:Prim-5, RNA in situ) PMID:23197652
- agrn (agrin): (Hatching:Long-pec, RNA in situ); (Pharyngula:Prim-5, RNA in situ) PMID:17110391; 1 more
- ahctf1: (Pharyngula:Prim-5, RNA in situ) PMID:19073184
- ahcyl1: (Pharyngula:Prim-25, RNA in situ); (Hatching:Long-pec, RNA in situ); 2 more
- ahi1: (Larval:Day 5, RNA in situ) PMID:18785627; (Hatching:Long-pec, RNA in situ) PMID:21959375; 2 more
- aimp1a: (Pharyngula:Prim-5, RNA in situ) PMID:34872004; (Larval:Protruding-mouth, RNA in situ) PMID:34872004; 2 more
- aimp2: (Hatching:Long-pec, RNA in situ) PMID:34872004; (Pharyngula:Prim-5, RNA in situ) PMID:34872004; 2 more
- ak3: (Pharyngula:Prim-5, RNA in situ)
- akt1: (Hatching:Long-pec, RNA in situ) PMID:23342113
- alcama: (Segmentation:26+ somites, RNA in situ); (Segmentation:20-25 somites, RNA in situ); 10 more
- alcamb: (Segmentation:14-19 somites, RNA in situ); (Pharyngula:Prim-5, RNA in situ)
- aldh1a2: (Segmentation:14-19 somites, RNA in situ) PMID:23937294
- aldoaa (aldolase, fructose-bisphosphate A a): (Pharyngula:Prim-25, RNA in situ); (Hatching:Long-pec, RNA in situ)
- aldoca: (Adult, RNA in situ) PMID:27615194
- aldocb: (Pharyngula:Prim-25, RNA in situ); (Segmentation:26+ somites, RNA in situ); 6 more
- alk: (Pharyngula:Prim-5, RNA in situ) PMID:23667670; (Hatching:Long-pec, RNA in situ) PMID:23667670
- amigo1: (Pharyngula:Prim-5, RNA in situ); (Segmentation:20-25 somites, RNA in situ); 1 more
- amotl2a: (Pharyngula:Prim-15, RNA in situ); (Hatching:Long-pec, RNA in situ); 5 more
- anos1a: (Segmentation:26+ somites, RNA in situ); (Pharyngula:Prim-15, RNA in situ); 9 more
- anp32b (acidic nuclear phosphoprotein 32 family member B): (Segmentation:26+ somites, RNA in situ); (Pharyngula:Prim-5, RNA in situ); 3 more
- anxa13l: (Hatching:Long-pec, RNA in situ); (Pharyngula:Prim-25, RNA in situ); 6 more
- ap1g2 (adaptor related protein complex 1 subunit gamma 2): (Pharyngula:Prim-5, RNA in situ) PMID:28372831
- ap1m1: (Pharyngula:Prim-5, RNA in situ) PMID:24123392
- ap1m3: (Pharyngula:Prim-5, RNA in situ) PMID:24123392
- ap1s1: (Segmentation:26+ somites, RNA in situ); (Pharyngula:Prim-5, RNA in situ); 1 more
- apc (APC regulator of WNT signaling pathway): (Pharyngula:Prim-25, RNA in situ); (Hatching:Long-pec, RNA in situ); 5 more
- aph1b: (Pharyngula:Prim-5, RNA in situ) PMID:16464238
- aplp2: (Pharyngula:Prim-25, RNA in situ) PMID:22275008
- apoeb: (Larval:Day 4, RNA in situ) PMID:9238027
- appa: (Pharyngula:Prim-25, RNA in situ) PMID:22275008
- appb: (Pharyngula:Prim-5, RNA in situ) PMID:32576936; (Pharyngula:Prim-5, RNA in situ) PMID:11862463; 1 more
- appl1: (Pharyngula:Prim-15, RNA in situ) PMID:18455989
- appl2 (adaptor protein, phosphotyrosine interacting with PH domain and leucine zipper 2): (Pharyngula:Prim-15, RNA in situ) PMID:18455989
- aqp10a: (Pharyngula:Prim-5, RNA in situ) PMID:30951885; (Larval:Protruding-mouth, RNA in situ) PMID:30951885; 2 more
- aqp10b: (Pharyngula:Prim-5, RNA in situ) PMID:30951885
- aqp11: (Pharyngula:Prim-5, RNA in situ) PMID:30951885
- aqp7: (Pharyngula:Prim-5, RNA in situ) PMID:30951885
- arfip2a: (Segmentation:14-19 somites, RNA in situ)
- arg2: (Pharyngula:High-pec, RNA in situ); (Hatching:Long-pec, RNA in situ)
- arhgap29b: (Pharyngula:Prim-5, RNA in situ); (Segmentation:26+ somites, RNA in situ); 2 more
- arhgap32b: (Pharyngula:Prim-5, RNA in situ); (Pharyngula:Prim-25, RNA in situ); 3 more
- arhgef10: (Pharyngula:Prim-25, RNA in situ) PMID:35078560; (Larval:Protruding-mouth, RNA in situ) PMID:35078560; 1 more
- arhgef2a: (Segmentation:14-19 somites, RNA in situ)
- arid1aa: (Pharyngula:Prim-15, RNA in situ); (Segmentation:20-25 somites, RNA in situ); 5 more
- arl4ca: (Pharyngula:Prim-15, RNA in situ); (Pharyngula:Prim-25, RNA in situ)
- arl4cb (ARF like GTPase 4Cb): (Pharyngula:Prim-15, RNA in situ); (Segmentation:14-19 somites, RNA in situ); 4 more
- arrb2b: (Segmentation:14-19 somites, RNA in situ)
- arrdc2 (arrestin domain containing 2): (Pharyngula:Prim-5, RNA in situ); (Segmentation:14-19 somites, RNA in situ); 2 more
- as.1666: (Pharyngula:High-pec, RNA in situ); (Pharyngula:Prim-15, RNA in situ); 6 more
- ascl1a: (Pharyngula:Prim-15, RNA in situ) PMID:24135485; (Pharyngula:Prim-15, RNA in situ) PMID:21565180; 30 more
- ascl1b: (Pharyngula:Prim-5, RNA in situ) PMID:7813774; (Pharyngula:Prim-15, RNA in situ) PMID:7813774; 23 more
- aspm: (Hatching:Long-pec, RNA in situ) PMID:21620798
- atf4a: (Pharyngula:Prim-5, RNA in situ) PMID:28285134; (Pharyngula:Prim-25, RNA in situ) PMID:28285134
- atf5a: (Larval:Day 5, RNA in situ) PMID:32663618; (Larval:Day 5, RNA in situ) PMID:35226401; 6 more
- atf5b: (Larval:Day 4, RNA in situ) PMID:35226401; (Larval:Day 5, RNA in situ) PMID:35226401; 1 more
- atg5: (Pharyngula:Prim-15, RNA in situ) PMID:22082871; (Pharyngula:Prim-5, RNA in situ) PMID:22082871; 2 more
- atoh1a: (Hatching:Long-pec, RNA in situ) PMID:33987914; (Segmentation:10-13 somites, RNA in situ) PMID:32012186; 16 more
- atoh1b: (Hatching:Long-pec, RNA in situ) PMID:41592563; (Pharyngula:Prim-5, RNA in situ) PMID:32012186; 5 more
- atoh8: (Hatching:Long-pec, RNA in situ) PMID:40152384; (Segmentation:20-25 somites, RNA in situ) PMID:34120256; 6 more
- atp11c: (Larval:Protruding-mouth, RNA in situ) PMID:32344036; (Larval:Day 4, RNA in situ) PMID:32344036
- atp1a1a.1: (Segmentation:26+ somites, RNA in situ); (Pharyngula:Prim-15, RNA in situ); 5 more
- atp1a1a.2 (ATPase Na+/K+ transporting subunit alpha 1a, tandem duplicate 2): (Pharyngula:High-pec, RNA in situ); (Hatching:Long-pec, RNA in situ); 2 more
- atp1a1a.4 (ATPase Na+/K+ transporting subunit alpha 1a, tandem duplicate 4): (Pharyngula:Prim-15, RNA in situ); (Pharyngula:Prim-25, RNA in situ)
- atp1a1a.5: (Pharyngula:Prim-15, RNA in situ); (Pharyngula:Prim-25, RNA in situ)
- atp1a1b: (Pharyngula:Prim-25, RNA in situ); (Pharyngula:Prim-5, RNA in situ); 5 more
- atp1a3a: (Hatching:Pec-fin, RNA in situ) PMID:23400780; (Pharyngula:Prim-5, RNA in situ); 6 more
- atp1a3al: (Pharyngula:Prim-25, RNA in situ); (Segmentation:20-25 somites, RNA in situ); 4 more
- atp1a3b: (Pharyngula:Prim-15, RNA in situ); (Pharyngula:Prim-5, RNA in situ); 7 more
- atp1b1b: (Pharyngula:Prim-15, RNA in situ); (Pharyngula:Prim-25, RNA in situ); 2 more
- atp1b2a: (Hatching:Long-pec, RNA in situ); (Segmentation:20-25 somites, RNA in situ); 7 more
- atp1b3a (ATPase Na+/K+ transporting subunit beta 3a): (Segmentation:20-25 somites, RNA in situ) PMID:8951667; (Segmentation:10-13 somites, RNA in situ) PMID:8951667; 7 more
- atp1b3b: (Pharyngula:Prim-5, RNA in situ); (Pharyngula:Prim-15, RNA in situ); 6 more
- atp2b1a: (Pharyngula:Prim-15, RNA in situ); (Segmentation:20-25 somites, RNA in situ); 5 more
- atp6v0ca: (Pharyngula:Prim-15, RNA in situ); (Segmentation:26+ somites, RNA in situ); 3 more
- atp6v0cb: (Pharyngula:Prim-5, RNA in situ); (Larval:Day 5, RNA in situ); 3 more
- atp6v1b2a: (Segmentation:20-25 somites, RNA in situ); (Pharyngula:Prim-15, RNA in situ); 3 more
- auts2a: (Pharyngula:Prim-5, RNA in situ) PMID:23349641; (Segmentation:14-19 somites, RNA in situ) PMID:28626003
- auts2b: (Hatching:Long-pec, RNA in situ) PMID:28626003; (Segmentation:14-19 somites, RNA in situ) PMID:28626003; 2 more
- avpr1aa: (Pharyngula:Prim-5, RNA in situ) PMID:23830982
- avpr1ab: (Pharyngula:Prim-5, RNA in situ) PMID:23830982; (Hatching:Long-pec, RNA in situ) PMID:23830982
- axin2: (Pharyngula:High-pec, RNA in situ); (Hatching:Long-pec, RNA in situ); 2 more
- azin1a: (Hatching:Long-pec, RNA in situ); (Pharyngula:Prim-15, RNA in situ); 3 more
- badb (BCL2 associated agonist of cell death b): (Segmentation:14-19 somites, RNA in situ) PMID:34063300; (Pharyngula:Prim-5, RNA in situ) PMID:34063300
- barhl1a: (Pharyngula:Prim-25, RNA in situ) PMID:16448861; (Pharyngula:Prim-25, RNA in situ) PMID:22103894; 2 more
- barhl1b: (Pharyngula:Prim-25, RNA in situ) PMID:16448861; (Hatching:Pec-fin, RNA in situ) PMID:16448861; 2 more
- barhl2: (Segmentation:20-25 somites, RNA in situ); (Larval:Protruding-mouth, RNA in situ); 12 more
- bcam: (Pharyngula:Prim-25, RNA in situ); (Pharyngula:Prim-5, RNA in situ); 5 more
- bcl11bb: (Larval:Day 4, RNA in situ) PMID:19559469; (Pharyngula:High-pec, RNA in situ); 1 more
- bcl2a: (Pharyngula:Prim-5, RNA in situ) PMID:22537491
- bcl2l1: (Segmentation:20-25 somites, RNA in situ); (Pharyngula:Prim-15, RNA in situ) PMID:22537491; 8 more
- bcl2l10 (BCL2 like 10): (Segmentation:26+ somites, RNA in situ); (Segmentation:14-19 somites, RNA in situ); 2 more
- bdnf: (Pharyngula:Prim-5, RNA in situ); (Pharyngula:Prim-5, RNA in situ) PMID:24588510; 6 more
- bgnb (biglycan b): (Hatching:Long-pec, RNA in situ); (Pharyngula:High-pec, RNA in situ); 1 more
- bhlha15: (Pharyngula:Prim-5, RNA in situ) PMID:17531198; (Pharyngula:Prim-25, RNA in situ) PMID:17531198
- bhlhe22: (Segmentation:26+ somites, RNA in situ); (Hatching:Long-pec, RNA in situ); 8 more
- bhlhe23: (Pharyngula:High-pec, RNA in situ); (Hatching:Long-pec, RNA in situ)
- bhlhe40: (Hatching:Pec-fin, RT-PCR) PMID:19578937; (Adult, RNA in situ) PMID:16678499; 2 more
- bhlhe41: (Segmentation:26+ somites, RNA in situ) PMID:19578937
- bicd2b: (Hatching:Long-pec, RNA in situ) PMID:36068540
- bicra: (Segmentation:14-19 somites, RNA in situ)
- bmp5: (Pharyngula:Prim-5, immunohistochemistry) PMID:39297504
- bmpr1ba (bone morphogenetic protein receptor type 1Ba): (Pharyngula:Prim-5, RNA in situ) PMID:25058015
- bnc2: (Segmentation:26+ somites, RNA in situ) PMID:19956727; (Segmentation:20-25 somites, RNA in situ) PMID:19956727; 5 more
- bnip3lb: (Pharyngula:Prim-5, RNA in situ) PMID:21792176
- boc: (Segmentation:26+ somites, RNA in situ); (Pharyngula:Prim-5, RNA in situ) PMID:21115611; 11 more
- bokb: (Pharyngula:Prim-15, RNA in situ); (Pharyngula:Prim-25, RNA in situ); 3 more
- bora: (Segmentation:26+ somites, RNA in situ); (Pharyngula:Prim-5, RNA in situ); 5 more
- borcs8: (Hatching:Long-pec, RNA in situ) PMID:20652955; (Larval:Protruding-mouth, RNA in situ) PMID:20652955
- brd2a: (Pharyngula:High-pec, RNA in situ) PMID:18402692
- brd2b (bromodomain containing 2b): (Pharyngula:High-pec, RNA in situ) PMID:18402692; (Hatching:Pec-fin, RNA in situ) PMID:18402692
- brinp1: (Larval:Protruding-mouth, RNA in situ) PMID:25981450; (Hatching:Long-pec, RNA in situ) PMID:25981450
- brinp3a.1 (BMP/retinoic acid inducible neural specific 3a, tandem duplicate 1): (Hatching:Long-pec, RNA in situ) PMID:25981450; (Larval:Protruding-mouth, RNA in situ) PMID:25981450
- bsk146: (Larval:Day 4, RNA in situ) PMID:16403448; (Pharyngula:Prim-5, RNA in situ) PMID:16403448; 4 more
- btbd6a: (Segmentation:20-25 somites, RNA in situ) PMID:20080956; (Pharyngula:Prim-5, RNA in situ) PMID:20080956
- btg1: (Segmentation:14-19 somites, RNA in situ); (Pharyngula:Prim-15, RNA in situ); 1 more
- btg2 (BTG anti-proliferation factor 2): (Segmentation:14-19 somites, RNA in situ); (Pharyngula:Prim-5, RNA in situ); 4 more
- btg3: (Pharyngula:Prim-15, RNA in situ); (Pharyngula:Prim-5, RNA in situ); 3 more
- bub1bb: (Hatching:Long-pec, RNA in situ); (Pharyngula:High-pec, RNA in situ)
- ca16b: (Hatching:Long-pec, RNA in situ); (Pharyngula:Prim-5, RNA in situ); 1 more
- ca2: (Pharyngula:High-pec, RNA in situ); (Hatching:Long-pec, RNA in situ); 6 more
- ca8: (Adult, RNA in situ) PMID:27615194
- cabin1: (Pharyngula:Prim-5, RNA in situ) PMID:20652955; (Hatching:Long-pec, RNA in situ) PMID:20652955; 1 more
- cacnb1 (calcium voltage-gated channel auxiliary subunit beta 1): (Pharyngula:High-pec, RNA in situ); (Pharyngula:Prim-15, RNA in situ); 6 more
- cacnb2a: (Pharyngula:Prim-5, RNA in situ) PMID:19035348; (Hatching:Long-pec, RNA in situ) PMID:19035348
- cacnb4a: (Segmentation:14-19 somites, RNA in situ) PMID:18682574; (Pharyngula:Prim-15, RNA in situ) PMID:18682574
- cacnb4b: (Segmentation:14-19 somites, RNA in situ) PMID:18682574; (Pharyngula:Prim-15, RNA in situ) PMID:18682574
- cad: (Pharyngula:Prim-5, RNA in situ) PMID:15937129
- cadm1b: (Pharyngula:High-pec, RNA in situ); (Hatching:Long-pec, RNA in situ)
- cadm2a: (Larval:Day 5, immunohistochemistry) PMID:21456004
- cadm3: (Segmentation:20-25 somites, RNA in situ); (Pharyngula:Prim-5, RNA in situ); 4 more
- cadm4: (Hatching:Long-pec, RNA in situ); (Segmentation:26+ somites, RNA in situ); 5 more
- calb2a: (Pharyngula:Prim-5, RNA in situ); (Pharyngula:Prim-5, RNA in situ) PMID:28396290; 10 more
- calb2b: (Hatching:Long-pec, RNA in situ) PMID:28396290; (Hatching:Long-pec, RNA in situ); 12 more
- calca: (Pharyngula:Prim-25, RNA in situ); (Segmentation:20-25 somites, RNA in situ); 6 more
- calm1a: (Pharyngula:Prim-25, RNA in situ); (Segmentation:20-25 somites, RNA in situ); 5 more
- calm1b: (Pharyngula:Prim-25, RNA in situ); (Segmentation:20-25 somites, RNA in situ); 3 more
- calm2a: (Pharyngula:Prim-25, RNA in situ); (Segmentation:26+ somites, RNA in situ); 3 more
- camk1db (calcium/calmodulin dependent protein kinase IDb): (Hatching:Long-pec, RNA in situ) PMID:22107949
- camk2b1: (Larval:Protruding-mouth, RNA in situ) PMID:17103413
- camk2d2: (Segmentation:26+ somites, RNA in situ); (Pharyngula:Prim-25, RNA in situ) PMID:29757409; 7 more
- camk2g1: (Larval:Protruding-mouth, RNA in situ) PMID:17103413
- camk2g2: (Larval:Protruding-mouth, RNA in situ) PMID:17103413
- camk2n2a: (Pharyngula:Prim-25, RNA in situ) PMID:20925123; (Hatching:Long-pec, RNA in situ) PMID:20925123
- camk2n2b (calcium/calmodulin dependent protein kinase II inhibitor 2b): (Larval:Day 5, RNA in situ); (Hatching:Long-pec, RNA in situ) PMID:20925123; 10 more
- camk4: (Pharyngula:High-pec, RNA in situ); (Pharyngula:Prim-25, RNA in situ); 2 more
- camkvb: (Segmentation:26+ somites, RNA in situ); (Pharyngula:Prim-15, RNA in situ) PMID:16450396; 9 more
- capn5a: (Pharyngula:Prim-5, RNA in situ) PMID:30029251; (Segmentation:14-19 somites, RNA in situ) PMID:30029251
- capn5b: (Segmentation:14-19 somites, RNA in situ) PMID:30029251; (Pharyngula:Prim-5, RNA in situ) PMID:30029251
- capns1b: (Pharyngula:Prim-15, RNA in situ); (Pharyngula:Prim-25, RNA in situ)
- carmil2: (Pharyngula:Prim-5, RNA in situ) PMID:26426389; (Pharyngula:Prim-15, RNA in situ) PMID:26426389
- cars1: (Pharyngula:Prim-5, RNA in situ) PMID:34872004; (Larval:Protruding-mouth, RNA in situ) PMID:34872004; 1 more
- cart2: (Hatching:Long-pec, RNA in situ); (Larval:Day 5, RNA in situ); 3 more
- cart3 (cocaine- and amphetamine-regulated transcript 3): (Pharyngula:Prim-25, RNA in situ) PMID:22700585
- cart4: (Pharyngula:Prim-5, RNA in situ) PMID:22700585; (Pharyngula:Prim-25, RNA in situ) PMID:22700585; 1 more
- casp2: (Pharyngula:Prim-5, RNA in situ) PMID:29791492; (Hatching:Long-pec, RNA in situ) PMID:29791492; 2 more
- casp20: (Pharyngula:Prim-5, RNA in situ) PMID:29791492; (Larval:Day 4, RNA in situ) PMID:29791492
- casp21: (Larval:Day 4, RNA in situ) PMID:29791492
- casp3a: (Hatching:Long-pec, RNA in situ) PMID:29791492; (Hatching:Long-pec, RNA in situ) PMID:16769228; 3 more
- casp8: (Larval:Protruding-mouth, RT-PCR) PMID:29791492; (Hatching:Long-pec, RT-PCR) PMID:29791492; 6 more
- casp9: (Hatching:Long-pec, RNA in situ) PMID:29791492; (Larval:Day 4, RNA in situ) PMID:29791492; 1 more
- casr: (Adult, RT-PCR) PMID:24169558
- casz1: (Pharyngula:Prim-25, RNA in situ); (Pharyngula:Prim-5, RNA in situ); 5 more
- cbfa2t2: (Segmentation:20-25 somites, RNA in situ); (Segmentation:14-19 somites, RNA in situ); 4 more
- cbln12: (Adult, RNA in situ) PMID:27615194
- ccdc85al: (Pharyngula:Prim-5, RNA in situ); (Segmentation:20-25 somites, RNA in situ); 1 more
- ccl33.2: (Pharyngula:Prim-5, RNA in situ) PMID:29760055
- ccl33.3: (Pharyngula:Prim-5, RNA in situ) PMID:29760055
- ccna2: (Hatching:Long-pec, RNA in situ) PMID:26225764; (Larval:Day 5, RNA in situ) PMID:34831364; 5 more
- ccnb1: (Hatching:Long-pec, RNA in situ)
- ccnb2: (Hatching:Long-pec, RNA in situ); (Pharyngula:High-pec, RNA in situ)
- ccnd1: (Segmentation:26+ somites, RNA in situ); (Pharyngula:Prim-25, RNA in situ); 8 more
- ccndx: (Hatching:Long-pec, RNA in situ) PMID:27323909; (Larval:Protruding-mouth, RNA in situ) PMID:27323909; 1 more
- ccne2: (Pharyngula:Prim-15, RNA in situ); (Pharyngula:Prim-25, RNA in situ)
- ccnf: (Pharyngula:Prim-15, RNA in situ); (Hatching:Long-pec, RNA in situ); 2 more
- ccng2: (Segmentation:14-19 somites, RNA in situ)
- ccnjl: (Segmentation:26+ somites, RNA in situ); (Pharyngula:High-pec, RNA in situ); 5 more
- cd59a (CD59 molecule (CD59 blood group) a): (Adult, immunohistochemistry) PMID:23707788
- cd81b: (Pharyngula:High-pec, RNA in situ); (Hatching:Long-pec, RNA in situ)
- cd82a: (Segmentation:26+ somites, RNA in situ); (Hatching:Long-pec, RNA in situ); 5 more
- cd99l2: (Pharyngula:Prim-5, RNA in situ); (Segmentation:20-25 somites, RNA in situ); 3 more
- cdc25b: (Segmentation:26+ somites, RNA in situ); (Segmentation:20-25 somites, RNA in situ) PMID:17969147; 9 more
- cdc42ep2: (Pharyngula:High-pec, RNA in situ); (Hatching:Long-pec, RNA in situ)
- cdca7a: (Pharyngula:Prim-5, RNA in situ); (Segmentation:26+ somites, RNA in situ); 3 more
- cdh1: (Hatching:Pec-fin, RT-PCR) PMID:16774849; (Hatching:Long-pec, RT-PCR) PMID:16774849; 1 more
- cdh10a: (Hatching:Long-pec, RNA in situ) PMID:16488669
- cdh2: (Pharyngula:Prim-5, RNA in situ) PMID:16719917; (Segmentation:14-19 somites, RNA in situ) PMID:19705151; 3 more
- cdh4: (Hatching:Long-pec, immunohistochemistry) PMID:17279575
- cdh6: (Pharyngula:Prim-15, RNA in situ) PMID:16488669; (Pharyngula:Prim-15, RNA in situ) PMID:16258934; 1 more
- cdh7a: (Pharyngula:Prim-5, RNA in situ) PMID:16774849; (Segmentation:14-19 somites, RNA in situ) PMID:16774849
- cdk2: (Pharyngula:Prim-15, RNA in situ); (Pharyngula:Prim-25, RNA in situ)
- cdk5r1b (cyclin dependent kinase 5, regulatory subunit 1b (p35)): (Pharyngula:Prim-25, RNA in situ); (Pharyngula:Prim-5, RNA in situ); 3 more
- cdk5rap3: (Larval:Day 5, RNA in situ) PMID:21523853; (Larval:Day 4, RNA in situ) PMID:21523853
- cdkn1ca: (Pharyngula:Prim-25, RNA in situ); (Pharyngula:Prim-15, RNA in situ); 7 more
- cdnf: (Larval:Protruding-mouth, RNA in situ) PMID:32631936; (Hatching:Long-pec, RNA in situ) PMID:32631936
- cdon: (Segmentation:10-13 somites, RNA in situ) PMID:21115611; (Segmentation:26+ somites, RNA in situ); 7 more
- celf2: (Pharyngula:Prim-25, RNA in situ); (Segmentation:20-25 somites, RNA in situ); 4 more
- celf5a: (Pharyngula:Prim-25, RNA in situ); (Pharyngula:Prim-15, RNA in situ); 3 more
- celsr1a: (Pharyngula:Prim-15, RNA in situ) PMID:35213071; (Larval:Protruding-mouth, RNA in situ) PMID:35213071; 2 more
- celsr1b: (Segmentation:26+ somites, RNA in situ) PMID:35213071; (Hatching:Long-pec, RNA in situ) PMID:35213071; 3 more
- celsr2: (Hatching:Long-pec, RNA in situ) PMID:35213071; (Segmentation:14-19 somites, RNA in situ) PMID:35213071; 3 more
- celsr3: (Segmentation:14-19 somites, RNA in situ) PMID:35213071; (Segmentation:26+ somites, RNA in situ) PMID:35213071; 3 more
- cenpw: (Pharyngula:Prim-5, RNA in situ) PMID:21838932
- cercam: (Pharyngula:Prim-25, RNA in situ); (Pharyngula:Prim-15, RNA in situ)
- cfap161: (Segmentation:20-25 somites, RNA in situ); (Pharyngula:Prim-5, RNA in situ); 4 more
- cfdp1: (Larval:Protruding-mouth, RNA in situ) PMID:29107067; (Larval:Protruding-mouth, RNA in situ) PMID:33987914; 3 more
- chata: (Hatching:Long-pec, RNA in situ) PMID:17941721; (Larval:Day 4, RNA in situ) PMID:24327734
- chatb: (Larval:Day 4, RNA in situ) PMID:24327734
- chd7: (Hatching:Long-pec, RNA in situ) PMID:22363697; (Segmentation:14-19 somites, RNA in situ) PMID:22363697; 2 more
- chek1 (checkpoint kinase 1): (Pharyngula:Prim-5, RNA in situ)
- chfr: (Hatching:Long-pec, RNA in situ); (Pharyngula:High-pec, RNA in situ)
- chga: (Larval:Days 7-13, RNA in situ) PMID:18586978
- chl1a: (Pharyngula:Prim-5, RNA in situ) PMID:32902807
- chmp2ba: (Larval:Day 4, RNA in situ) PMID:30165106
- chn1: (Hatching:Long-pec, RNA in situ); (Pharyngula:High-pec, RNA in situ)
- chodl (chondrolectin): (Hatching:Long-pec, RNA in situ); (Pharyngula:High-pec, RNA in situ); 1 more
- chrd: (Pharyngula:Prim-5, RNA in situ) PMID:20226780; (Hatching:Long-pec, RNA in situ) PMID:20226780
- chrdl2: (Hatching:Long-pec, RNA in situ) PMID:20226780; (Pharyngula:Prim-5, RNA in situ) PMID:20226780
- chrm2a (cholinergic receptor, muscarinic 2a): (Hatching:Long-pec, RNA in situ); (Pharyngula:Prim-5, RNA in situ); 5 more
- chrna4b: (Pharyngula:Prim-5, RNA in situ) PMID:19301390; (Hatching:Long-pec, RNA in situ) PMID:19301390; 2 more
- chrna6: (Larval:Protruding-mouth, RNA in situ) PMID:19301390; (Larval:Day 4, RNA in situ) PMID:19301390
- chst11: (Pharyngula:Prim-5, RNA in situ) PMID:25793894; (Pharyngula:Prim-5, RNA in situ) PMID:19125692; 5 more
- chst7: (Hatching:Long-pec, RNA in situ) PMID:25793894; (Larval:Protruding-mouth, RNA in situ) PMID:25793894
- chuk: (Pharyngula:Prim-25, RNA in situ) PMID:16051172; (Hatching:Long-pec, RNA in situ) PMID:16051172; 4 more
- cirbpa: (Pharyngula:Prim-25, RNA in situ); (Larval:Protruding-mouth, RNA in situ); 1 more
- cited2 (Cbp/p300 interacting transactivator with ED-rich tail 2): (Pharyngula:High-pec, RNA in situ); (Pharyngula:Prim-15, RNA in situ); 2 more
- cited4b: (Pharyngula:Prim-15, RNA in situ); (Segmentation:26+ somites, RNA in situ); 3 more
- ckba: (Pharyngula:Prim-15, RNA in situ); (Pharyngula:Prim-25, RNA in situ)
- ckbb: (Segmentation:26+ somites, RNA in situ); (Pharyngula:Prim-5, RNA in situ); 5 more
- clcc1 (chloride channel CLIC like 1): (Pharyngula:Prim-5, RNA in situ) PMID:30157172
- cldn29: (Hatching:Long-pec, RNA in situ); (Pharyngula:High-pec, RNA in situ); 1 more
- cldn5a: (Pharyngula:High-pec, RNA in situ); (Segmentation:26+ somites, RNA in situ); 6 more
- cldnj: (Pharyngula:Prim-15, RNA in situ) PMID:15925497; (Segmentation:14-19 somites, RNA in situ) PMID:15925497
- cldnk (claudin k): (Larval:Protruding-mouth, RNA in situ) PMID:22020875; (Hatching:Long-pec, RNA in situ) PMID:22020875; 1 more
- clic4: (Segmentation:14-19 somites, RNA in situ)
- clmpa: (Pharyngula:Prim-5, RNA in situ) PMID:26420894; (Hatching:Long-pec, RNA in situ) PMID:26420894
- clstn1: (Segmentation:20-25 somites, RNA in situ); (Segmentation:20-25 somites, RNA in situ) PMID:25009257; 9 more
- clstn2a: (Hatching:Long-pec, RNA in situ) PMID:25463516
- clstn3: (Hatching:Long-pec, RNA in situ) PMID:25463516; (Pharyngula:Prim-5, RNA in situ) PMID:25463516
- clu: (Pharyngula:Prim-25, RNA in situ) PMID:21385939; (Pharyngula:Prim-5, RNA in situ) PMID:21385939
- clybl: (Segmentation:14-19 somites, RNA in situ)
- cnbpa: (Segmentation:26+ somites, RNA in situ) PMID:17471504
- cnga2a: (Larval:Days 7-13, immunohistochemistry) PMID:19778592
- cnp: (Pharyngula:Prim-15, RNA in situ); (Larval:Protruding-mouth, RNA in situ) PMID:19425111; 3 more
- cnr1 (cannabinoid receptor 1): (Larval:Day 4, RNA in situ) PMID:16368195; (Hatching:Long-pec, RNA in situ) PMID:18378465
- cnrip1a: (Larval:Day 5, RNA in situ) PMID:36553541; (Juvenile:Days 30-44, RNA in situ) PMID:36553541
- cntfr (ciliary neurotrophic factor receptor): (Segmentation:14-19 somites, RNA in situ); (Segmentation:26+ somites, RNA in situ); 6 more
- cntn1a: (Hatching:Pec-fin, RNA in situ) PMID:15691716; (Segmentation:26+ somites, RNA in situ); 4 more
- cntn1b: (Pharyngula:Prim-15, RNA in situ) PMID:15691716
- cntn2: (Hatching:Long-pec, RNA in situ); (Segmentation:14-19 somites, RNA in situ); 6 more
- coasy (Coenzyme A synthase): (Pharyngula:Prim-5, RNA in situ) PMID:27892483; (Pharyngula:Prim-25, RNA in situ) PMID:27892483
- cobl: (Hatching:Long-pec, RNA in situ) PMID:23203810; (Pharyngula:Prim-5, RNA in situ) PMID:23203810
- col11a1a: (Segmentation:14-19 somites, RNA in situ) PMID:20647059
- col11a1b: (Larval:Protruding-mouth, RNA in situ) PMID:20647059; (Segmentation:14-19 somites, RNA in situ) PMID:20647059
- col14a1a: (Pharyngula:Prim-15, RNA in situ); (Pharyngula:Prim-25, RNA in situ)
- col15a1b: (Segmentation:14-19 somites, RNA in situ)
- col18a1a (collagen type XVIII alpha 1 chain a): (Segmentation:14-19 somites, RNA in situ); (Pharyngula:Prim-5, RNA in situ); 2 more
- col4a5: (Larval:Protruding-mouth, RNA in situ) PMID:26451951
- col4a6: (Larval:Protruding-mouth, RNA in situ) PMID:26451951
- col5a1: (Hatching:Long-pec, RNA in situ) PMID:20647059; (Larval:Protruding-mouth, RNA in situ) PMID:20647059
- col7a1l: (Segmentation:20-25 somites, RNA in situ); (Pharyngula:Prim-5, RNA in situ); 2 more
- col9a2 (collagen type IX alpha 2 chain): (Hatching:Long-pec, RNA in situ); (Pharyngula:High-pec, RNA in situ)
- colec11: (Hatching:Long-pec, RNA in situ) PMID:21258343
- comta (catechol-O-methyltransferase a): (Adult, RT-PCR) PMID:28844929
- comtb: (Adult, RT-PCR) PMID:28844929
- coro1b: (Segmentation:26+ somites, RNA in situ); (Segmentation:20-25 somites, RNA in situ); 1 more
- coro1ca: (Pharyngula:Prim-25, RNA in situ); (Segmentation:20-25 somites, RNA in situ); 6 more
- coxfa4b: (Pharyngula:Prim-5, RNA in situ); (Segmentation:26+ somites, RNA in situ); 1 more
- cpeb1b: (Larval:Day 5, RNA in situ)
- cpn1: (Segmentation:14-19 somites, RNA in situ) PMID:28500283; (Pharyngula:Prim-5, RNA in situ) PMID:28500283
- crabp1a: (Pharyngula:High-pec, RNA in situ); (Larval:Day 5, RNA in situ); 2 more
- crabp1b: (Hatching:Long-pec, RNA in situ) PMID:16008556; (Pharyngula:Prim-25, RNA in situ) PMID:16008556
- crabp2a: (Segmentation:26+ somites, RNA in situ); (Hatching:Long-pec, RNA in situ) PMID:15661643; 10 more
- crb1: (Hatching:Long-pec, RNA in situ) PMID:16713951
- crb2a: (Hatching:Long-pec, RNA in situ) PMID:16713951
- creb1a: (Adult, immunohistochemistry) PMID:17531969
- crestin: (Segmentation:14-19 somites, RNA in situ) PMID:34120256; (Pharyngula:Prim-5, RNA in situ) PMID:23422196; 1 more
- crhb: (Hatching:Long-pec, RNA in situ) PMID:17912740; (Hatching:Long-pec, RNA in situ) PMID:25520628; 5 more
- crhr1: (Larval:Day 4, RNA in situ) PMID:18985751
- csgalnact2: (Pharyngula:Prim-25, RNA in situ) PMID:23703795
- csnk1da: (Hatching:Long-pec, RNA in situ) PMID:18064361; (Pharyngula:Prim-25, RNA in situ) PMID:18064361
- csnk1db: (Hatching:Long-pec, RNA in situ) PMID:18064361; (Segmentation:14-19 somites, RNA in situ) PMID:18064361
- csnk1e: (Hatching:Long-pec, RNA in situ) PMID:18064361
- csnk1g2a: (Hatching:Long-pec, RNA in situ) PMID:18064361; (Pharyngula:Prim-5, RNA in situ) PMID:18064361
- csrnp1b: (Pharyngula:High-pec, RNA in situ); (Pharyngula:Prim-5, RNA in situ) PMID:19544579; 3 more
- ctcf (CCCTC-binding factor (zinc finger protein)): (Pharyngula:Prim-5, RNA in situ) PMID:16647825
- ctnnb1: (Hatching:Long-pec, RNA in situ) PMID:24503721
- ctsf: (Pharyngula:Prim-25, RNA in situ); (Pharyngula:Prim-15, RNA in situ); 3 more
